Interleukin 6 receptor (IL6R)
Therapeutic Target Database, successful target

Gene: IL6R; IL6ST
Synonyms: Membrane glycoprotein; Interleukin-6 receptor; IL-6R; IL-6 receptor
Class: Cytokine receptor
Function: Low concentration of a soluble form of IL6 receptor acts as an agonist of IL6 activity.

Drugs by highest clinical status
Approved: Tocilizumab (modulator); Sarilumab (modulator)
Phase 3: SAR153191 (antagonist); SA-237 (antagonist); Sirukumab
Phase 2: ALX-0061; Vobarilizumab
Terminated: SBP-002 (modulator)
Investigative: FM-101 (modulator); Sant7 (antagonist); NI-1201; Alpha-D-Mannose (inhibitor)
